Set: Thiamine pyrophosphate
Species: Homo sapiens
Database: Harmonizome dataset HMDB Metabolites of Enzymes
Link: http://www.hmdb.ca/metabolites/HMDB01372
Set type: metabolite
Association: protein-metabolite associations by manual literature curation
Measurement: association by literature curation

Genes (17):
PDHA1 DHTKD1 TKT BCKDHA HACL2 PDHA2 TKTL1 TPK1 ENTPD5 THTPA BCKDHB PDHB HACL1 NTPCR TKTL2 OGDHL OGDH
